Organism: Mus musculus
Source: Alliance of Genome Resources disease annotations
Evidence codes: IEA electronic annotation

Associated genes (1):
- Gns (glucosamine (N-acetyl)-6-sulfatase): implicated via orthology, IEA based on GNS (Hsa)

Disease: mucopolysaccharidosis type IIID
A mucopolysaccharidosis III that has material basis in homozygous or compound heterozygous mutation in GNS on chromosome 12q14.3.
Identifier: DOID:0111402
Synonyms: GNS deficiency; MPS 3 D; MPS3D; MPS III D; MPS IIID; MPS IIID - Sanfilippo syndrome D
Parent terms: is a autosomal recessive disease; is a mucopolysaccharidosis III
